# GOBP_TRANSDUCIN_MEDIATED_OPSIN_SIGNALING_PATHWAY

Organism: Mus musculus
Source: MSigDB 2026.2.Mm, GO biological process

transducin-mediated opsin signaling pathway

Members (6):
Gnat1, Gnat2, Gnb3, Pde6c, Rgs9, Rho

Exact source: GO:0141190
